# MUTYH-Associate Polyposis

Organism: Homo sapiens
Source: Enrichr library DisGeNET
Set type: genes associated with a disease
Resource: https://www.disgenet.org

Genes (25):
CD68, KRAS, IL10, TNF, MS4A1, TSPO, AFAP1, LIG4, APC, MUTYH, MSH2, SGSM3, KRT20, FN1, NUP214, USP14, SLC11A1, MSH6, FAP, MT-CO2, NRAS, NOD2, TNFRSF12A, BRAF, CCL2
